Organism: Escherichia coli K-12
Source: Gene Ontology annotations
Aspect: biological process
Evidence codes: IBA biological aspect of ancestor; IEA electronic annotation; IMP mutant phenotype

Genes annotated directly (4):
- clsA: involved in, IMP PMID:2982784; IMP PMID:353047; IEA; IBA
- clsB: involved in, IMP PMID:22988102; IEA; IBA
- clsC: involved in, IMP PMID:22988102; IEA; IBA
- pssA (phosphatidylserine synthase): involved in, IEA

GO term: cardiolipin biosynthetic process
The chemical reactions and pathways resulting in the formation of cardiolipin, 1,3-bis(3-phosphatidyl)glycerol.
Identifier: GO:0032049
Parent terms: is a phosphatidylglycerol biosynthetic process; is a cardiolipin metabolic process
